# nuclear pore inner ring

Organism: Arabidopsis thaliana
Source: Gene Ontology annotations
Aspect: cellular component
Evidence codes: IBA biological aspect of ancestor

A subcomplex of the nuclear pore complex (NPC) that forms the inner rings of the core scaffold, a lattice-like structure that gives the NPC its shape and strength. In S. cerevisiae, the two inner rings are each composed of Nup192p, Nup188p, Nup170p and Nup157p. In vertebrates, the two inner rings are each composed of Nup205, Nup188 and Nup155. Components are arranged in 8-fold symmetrical 'spokes' around the central transport channel. A single 'spoke', can be isolated and is sometimes referred to as the Nup170 complex.

Genes annotated directly (3):
- NUP155 (nucleoporin 155): part of, IBA
- EMB3142 (nuclear pore complex protein (DUF3414)): part of, IBA
- AT4G38760 (nucleoporin (DUF3414)): part of, IBA

Identifier: GO:0044611
Synonyms: Nup170 complex
Parent terms: is a nuclear protein-containing complex; part of nuclear pore
